# bronchiolo-alveolar adenocarcinoma

Organism: Mus musculus
Source: Rat Genome Database disease ontology annotations
Evidence codes: IAGP association of genotype and phenotype; IMP mutant phenotype; ISO sequence orthology

A lung adenocarcinoma characterized by a predominantly lepidic pattern and 5 mm or less invasion in greatest dimension.

Genes annotated directly (14):
- Mir144 (microRNA 144): ISO from CTD PMID:25926378
- Mir345 (microRNA 345): ISO from CTD PMID:25926378
- Mir19a (microRNA 19a): ISO from CTD PMID:25926378
- Mir130a (microRNA 130a): ISO from CTD PMID:25926378
- Trp53 (transformation related protein 53): IAGP PMID:26059825
- Ccnd1 (cyclin D1): ISO PMID:14674039
- Egfr (epidermal growth factor receptor): IMP PMID:26059825; ISO PMID:15737014; ISO PMID:21419590
- Dnmt1 (DNA methyltransferase 1): disease progression, ISO PMID:19484794
- Kras (Kras proto-oncogene, GTPase): IMP PMID:26059825
- Mir362 (microRNA 362): ISO from CTD PMID:25926378
- Gstp1 (glutathione S-transferase, pi 1): ISO PMID:19484794
- Alx4 (aristaless-like homeobox 4): ameliorates, ISO PMID:24037716
- Mir497 (microRNA 497): ISO from CTD PMID:25926378
- Egr1 (early growth response 1): ISO PMID:11948124

Identifier: DOID:4926
Synonyms: alveolar adenocarcinoma; alveolar adenocarcinomas; alveolar carcinoma; alveolar carcinomas; Alveolar Cell Carcinoma; bronchioalveolar carcinoma
Parent terms: is a lung adenocarcinoma
